Organism: Sus scrofa
Source: Gene Ontology annotations
Aspect: molecular function
Evidence codes: IBA biological aspect of ancestor; IEA electronic annotation

Genes annotated directly (3):
- PCOLCE2 (procollagen C-endopeptidase enhancer 2): enables, IBA; IEA
- PSME4: enables, IEA; IBA
- PCOLCE (procollagen C-endopeptidase enhancer): enables, IBA; IEA

Genes annotated directly: enables, IEA (5):
CFLAR CLPX FBLN1 FN1 PRSS22

Further genes annotated to more specific terms (22):
TIFAB, SFRP2, PSME1, NKX3-1, VCP, DMWD, APH1B, PSME2, NCSTN, NRDC, APH1A, MALT1, WDR48, PSME3, TIMM50, HSPD1, PSMD14, PSENEN, BAD, CTSH, CTSC, FURIN

GO term: peptidase activator activity
Binds to and increases the activity of a peptidase.
Identifier: GO:0016504
Parent terms: is a enzyme activator activity; is a peptidase regulator activity
Child terms with annotated genes: peptidase activator activity involved in apoptotic process (3); deubiquitinase activator activity (4); endopeptidase activator activity (15)
